Gene set: ctsb
Organism: Homo sapiens
Source: Harmonizome dataset GeneRIF Biological Term Annotations
Set type: biological term
Association: gene-biological term associations from literature-supported statements describing functions of genes
Measurement: association by literature curation
cathepsin B. The protein encoded by this gene is a lysosomal cysteine proteinase composed of a dimer of disulfide-linked heavy and light chains, both produced from a single protein precursor. It is also known as amyloid precursor protein secretase and is involved in the proteolytic processing of amyloid precursor protein (APP). Incomplete proteolytic processing of APP has been suggested to be a causative factor in Alzheimer disease, the most common cause of dementia. Overexpression of the encoded protein, which is a member of the peptidase C1 family, has been associated with esophageal adenocarcinoma and other tumors. At least five transcript variants encoding the same protein have been found for this gene. [provided by RefSeq, Jul 2008] (NCBI Entrez Gene Database, 1508)

Genes (6):
- REG1A (regenerating family member 1 alpha)
- TCF7L2 (transcription factor 7 like 2)
- FDFT1 (farnesyl-diphosphate farnesyltransferase 1)
- CTSL (cathepsin L)
- SPINK1 (serine peptidase inhibitor Kazal type 1)
- CTSB (cathepsin B)
